Factor: TBP (TATA-box binding protein) (part 6 of 9)
Species: Homo sapiens
Database: GTRD 20.06
Method: at least one ChIP-seq meta-cluster of the factor in the promoter, -1000 to +100 bp from the transcription start site

Bound genes, continued:
PKNOX2-DT, MRAS, WDR11, SLC25A20, ASTL, EDAR, DAPK2, TCAIM, COPS6, AC137630.4, ATP6V0C, CIRSR, GPR75, ZNF658, XKRX, TMEM237, MT-TI, RPL12, MIR648, HEY2, COQ4, CD33, DIXDC1, AGT, ENSG00000253394,
DPP7, AC100801.1, ENSG00000258999, LOC100128079, ARHGAP15, ENSG00000253603, RPL13, GALNT7-DT, COA5, ENSG00000224087, SNHG1, UBE2T, IFNAR1, MIR6825, ENSG00000263648, THUMPD3-AS1, AC005785.1, OSR1, NIBAN1, SLC2A14, AKNA, FOXJ1, ELF2, ENSG00000159216, ENSG00000272896,
MTDH, ENSG00000182912, RCC1, GSN, NAPB, FOXN3-AS1, KDM7A, VPS25, LONP2, RNU6-786P, ENSG00000176510, ZNF782, COL25A1-DT, LCMT1-AS1, SIVA1, RUSC1, PLOD1, CFAP95-DT, NXF1, AMMECR1, CHRNA9, AC133550.3, AL021878.2, WDR5B, DTD1,
RINL, HDC, LINC01144, UGT8, ITGAX, RGS7BP, LRRC1, C6orf62, SNX9, LINC02980, ENSG00000255182, KEL, ALOX15, NCBP1, WDR55, ARL16, FARP2, PLPBP, SCAMP1, DCXR, UBA5, ENSG00000232015, AC016738.1, IRGM, ATP5F1C,
CPSF1, TCTN2, BMPR1B, DENR, TMEM14C, AC093503.1, G3BP1, RTL8A, ENSG00000248283, AP006623.1, NDUFS7, ARHGEF28, AP000474.1, AL021368.3, ENSG00000261485, MIR99AHG, HOXB9, IER2, ZNF713, TICAM1, AP000894.4, AL355472.2, ENSG00000229016, CHRNA5, ENSG00000278382,
VIPR1, UBLCP1, RNA5SP207, SLC4A8, RPS18, ENSG00000233225, ENSG00000250939, MOCS3, CEBPD, AKT2, MIIP, SOCS3, TSEN15, ASPSCR1, ENSG00000228242, ENSG00000214826, AC068790.6, MCF2L2, CREB3L2, ENSG00000229273, TXLNA, RPS27, AL356488.2, NINL, EPHX3,
ZNF778, ENSG00000233937, YIPF1, LAPTM4B, LINC01806, ENSG00000235957, ZNF775, SEMA4A, CXCL2, KCNJ4, DAZAP1, RHCE, FBL, CFAP298-TCP10L, ENSG00000280139, DDIT4, POGLUT3, TRBJ2-7, RAE1, SYDE2, ENSG00000202099, ZNF350, KDR, LINC00896, ZBTB45,
PTPRG-AS1, CRB2, NDUFS2, ENSG00000255730, MIR4458HG, DNAAF5, DIRAS3, PPP1R35-AS1, ENSG00000213204, PRKCQ, ZNF319, SUMO2P15, ENSG00000231210, SYTL2, WAC, AC087276.2, ZNF417, ECHDC2, AC015802.4, ENSG00000267168, RPL31, KIAA0930, SNORD115-31, DDC, EBP,
ENSG00000242242, HCG25, KLHL35, MAFG-AS1, ENSG00000230604, ECH1, SH3BP5L, LINC00665, C16orf46-AS1, SYN3, ENSG00000231916, HIGD1AP13, BAIAP2L2, LINC01003, CHDH, GGCT, FGD1, ENSG00000198923, AC005901.1, DOK1, SULT6B1, SPRED2, ADGRL3, BAZ1A, NPHP3-AS1,
TIGD1, CABYR, SEPTIN7, ADH4, IGFBP6, AHR, ATP6V0E2-AS1, ZNF718, ENSG00000250322, MCPH1, FXR1, ENSG00000224043, EIF4E, SLC1A6, ENSG00000278050, ENSG00000238045, NSD2, SELENOT, KLF6, RAB1A, IARS1, AC027796.1, RNU1-27P, NRM, ENSG00000253100,
BAIAP2-DT, LCN1P1, IFIT1, ELOVL2, COLEC11, ENTPD1-AS1, ANXA10, AL049597.2, AC051619.6, ENSG00000257921, ENSG00000234174, CUL3, ZNF593OS, EMILIN2, RIPOR3, CLCNKA, ENSG00000279030, FBXO39, TTTY15, GPA33, CAP2, ZAP70, LYRM1, VWA5B2, TCF3,
LINC02757, RN7SL518P, DCAKD, CACNA1G, ENSG00000278852, ENSG00000254308, LOC124900370, PABPC4L, ENSG00000223721, AC105219.2, RPS4Y1, SLC35D2, AC106028.4, ZNF75D, GNAL, LINC00996, EHMT2, GABPB2, AL139123.1, ACY1, RNU4-41P, RHOB, ENSG00000282024, DGKI, AC114803.1,
MSH5-SAPCD1, UQCC4, USP46, CFAP20, ENSG00000188280, DDHD2, SLC26A9, TNFRSF8, VPS29, H2BC8, MAP3K9, RPL31P5, ENSG00000237004, AC090589.2, IL38, MAP4, PTGFRN, PIM3, MKLN1-AS, UTP3, HYKK, KLRC3, CCDC80, EEF1A1P23, CDA,
STAT5A, SRC, GCA, MORC2, ENSG00000250264, OST4, RAD21-AS1, PKLR, EED, ENSG00000226933, MIR4672, ATP2B1-AS1, PFDN2, SPATA33, ENSG00000274503, RASSF8-AS1, HSDL2, BIVM, EPB41L5, LNCTAM34A, ZNF582, BLTP1, ENSG00000270962, WWC2, GRM5,
PIEZO2, ENSG00000226085, MSMP, CYBRD1, TSPAN16, SERPINA11, RNU6-1084P, NAA11, AC005786.2, PCOTH, RN7SL3, AC008572.1, SNAP25, GAS5, MGAT5, RGS4, MIR6068, PCK2, CRYZ, AC011586.1, AC026202.2, LOC100507053, MYBBP1A, ENSG00000258728, ENSG00000249209,
TRABD, SPPL2A, ENSG00000238058, LINC01278, ETAA1, HOOK1, PCDHB14, RN7SL697P, AC051619.4, ARMCX4, CDH6, MTSS1, SIN3A, EIF4A2, PDE8A, GRM3, RPS5, FKBP11, HSDL1, AC092807.1, WDFY3, ANKRD12, SAMD15, MTF1, NT5C,
PPCS, AC012485.1, ENSG00000273269, HMG20B, ATG7, NAV1, RNA5SP113, VAMP7, AC017083.1, ENSG00000227486, MICU1, ENSG00000271437, NHSL3, DISC1, TMCO4, ANPEP, ECI2, ENSG00000235253, PIK3C3, COPS9, AL121672.3, PAQR8, MED31, AL358790.1, CD164L2,
ENSG00000236200, NAT1, PNPLA8, H2AC2P, CD300LB, ARFIP2, PDE7A, AP2M1, PCNX2, TMEM275, GPR176-DT, AHRR, ZBTB1, NME3, RAB8B, TBL2, LINC02506, AC096564.2, ENSG00000237054, AL050320.1, ENSG00000274664, ENSG00000257915, CA5BP1, METAP1, PHF6,
BCL2L1, SYCN, TEX30, PPP1R3C, TMX4, SAT1-DT, TGFBR3, CSF3R, PRRC2C, RNU6-361P, TAF10, AP000915.2, ETNPPL, ENSG00000181355, HIST2H3PS2, TBC1D19, BPESC1, ENSG00000260992, FCHO1, IL11RA, WDR54, ARMCX5-GPRASP2, FNIP2, ENSG00000242324, KPNA5,
MYPOP, POP4, PPRC1, RGS12, TGFBI, GGT1, TMEM11-DT, ENSG00000283143, DMKN, TAF7, EXOC4, BCL2L2, LOC124900275, SNORA9, DNMBP-AS1, AL031432.1, TLN1, ERCC1, ENSG00000231668, LMO4, ENSG00000238324, KRT4, ENSG00000267416, AC211476.2, VSIG10,
VSIG8, KTN1-AS1, PROZ, PLEKHG1, ENSG00000260806, DDIAS, PHF8, ADGRE5, EIF1AD, ENSG00000272139, RAB30, PIGV, UAP1L1, ABCC5, GTF2H5, MKNK2, CDH16, MLX, FAM131B-AS2, DDIT3, POU2F2, YME1L1, AATBC, ENSG00000268400, SHLD1,
TRAF3IP2-AS1, ZNF37BP, USP27X-DT, BCAR3, AC009560.1, LINC02642, AC016751.2, AFG2B, RNU7-60P, AP001266.1, PITHD1, NBR2, SPART-AS1, ZHX1-C8orf76, PTPRS, ZNF442, COPA, HELZ2, GABBR2, CAP1P1, ENSG00000228918, LNX1-AS1, HYOU1, SNX8, CATSPER1,
FBN1, NUP93-DT, PRSS23, IGLVV-58, PCM1, FGF18, OR8A2P, ZNF665, WDR77, RLIG1, AC090970.2, CRBN, KAT14, TAGLN2, RNU6-1305P, IRF2BPL, HDGFL3, RNU6-471P, CPB2-AS1, ENSG00000254699, PPA1, AC106886.3, VPS4B, PHF7, ENSG00000264070,
MMP19, ENSG00000258957, BCDIN3D, LOC124904669, ENSG00000269516, GSTA1, SLC22A7, LINC01012, ZNF214, RNPEPL1, RPL22L1, LINC01849, ZNF518B, MAP4K1-AS1, ENSG00000279014, SHANK2, ATP5MC1, GYPB, SLC22A23, EPS15, ZNF335, STK11, REL, KIDINS220, ATAD2,
GGA2, GPR183, CBFA2T2, ADRM1, EDA, AMDHD1, ENSG00000279609, TRAPPC6B, DNAJB5P1, ENSG00000232065, RNVU1-2, CCDC142, CRTC2, AC006947.1, SDF2L1, PKNOX2, MIR381, AFG3L2, HOXC-AS1, ENSG00000253120, NFYA, ANKRD36C, AC099811.5, FBXL9P, AC007326.2,
TEK, CHAD, METTL8, PAN2, MIR6853, PEX5, SLC38A9, MAP10, PCDHGC3, ZNF337, ENSG00000272192, ENSG00000271119, NIPSNAP2, LAMP1, WDR72, ENSG00000279840, NKAIN1, ENSG00000250900, AC016405.2, UBB, NTM, KCTD15, ENSG00000279913, ENSG00000241103, ENSG00000261420,
PHRF1, CAP1, RNU2-4P, MIR4736, ELP3, ADIPOR1, NUDT17, ZNF805, RNU1-155P, LRRC32, MIR615, AC073389.1, F11-AS1, GFOD1, TENM3, MTRF1L, ZNF620, RPL27P6, SSH3, RAB19, AC018521.3, RN7SL341P, NFS1, LAMP3, MIR210,
ENSG00000279073, MAD2L1, FLVCR2, ENSG00000275359, SLC25A27, SLC50A1, MBL2, ENSG00000229131, GAL3ST3, MIR205HG, CCNL1, WNT5A-AS1, NLE1, CALCB, STN1, ENSG00000215034, ARFRP1, AC009336.1, TRANK1, MIR1207, CELA3B, ENSG00000224155, CCNG2, GUF1, GNPDA1,
LURAP1L, ARNT2-DT, PRMT2IP, FAP, SUGT1P1, STK26, FAM234A, ENSG00000272524, EFTUD2, FAM151B-DT, LOC101928965, KLB, MC5R, ENSG00000226025, ZNF169, CDKN1C, SLC16A10, NEMP2, NPEPPS, GNG3, SPINT1-AS1, HLCS-AS1, MRPL1, ENSG00000262583, NTPCR,
AC011731.1, MZT2A, MIR6781, LINC01169, ENSG00000215483, CD3D, CD44, ETV2, PELP1-DT, RNA5SP53, NEMP2-DT, TLCD1, PSMD14-DT, LURAP1L-AS1, MCAM, CLASP1, ZFC3H1, ADD1, C3orf85, PPIB, TM9SF1, ENSG00000237685, ENSG00000267282, RPS27L, TPM2,
FTL, AL137856.1, TNKS2-DT, ATP5MK, CLGN, AC008415.1, KRT12, ENSG00000250677, LINC01093, ENSG00000185168, ADNP2, UBXN7, OR51B4, ENSG00000248861, LARS2, MAP2K5-DT, GUCY1A2, AP001619.1, VDR, AC002044.1, FANCM, CBARP, COL25A1, DUSP22, AC044839.3,
HAAO, SRCAP-AS1, CACNA1F, CREG1, CENATAC, ATP23, ENSG00000272894, AL451049.1, MIR4754, ILK, PDK4, LINC02731, SH3D19, AARSD1, DUSP12, PABIR1, LINC02623, SERTAD3-AS1, CARD10, OR51B5, C12orf60, EFCAB6, ZNF57, SKIC3, AC108463.2,
ENSG00000271361, AC016957.2, TBCCD1, HM13, AC009229.2, ENSG00000272734, LINC03100, AC005332.1, ENSG00000269514, SLC38A1, DCAF7, POMZP3, FOS, CHMP2B, FAR2, LSM1, PCNT, PYURF, C1orf105, AC027801.3, APBB3, PKM, HSPG2, FN3KRP, ENSG00000269153,
AC012464.3, CLEC4M, NOPCHAP1, ANKRD31, MT-TN, S100A16, TSPAN32, ENSG00000235937, LINC02873, LOC100419704, ACY3, TMF1, ENSG00000254854, ENSG00000239985, HSD52, GRHL2, CLUH, ZNF541, RIC1, SS18L2, RNY3, RPS20P17, BMPR2, MIR6131, AC024651.2,
SORD2P, AC009133.2, TGFBRAP1, PSMC3, VWA7, GREP1, MFAP4, HGFAC, ENSG00000283228, AL358933.1, HOXA13, SZT2, CHRNB2, LAMTOR5-AS1, THEM4, TRMT61A, RNU6-1043P, ELOVL1, AC078852.2, CD226, ENSG00000267658, AC145285.6, ENSG00000258658, CX3CL1, AC022098.2,
ZNF407-AS1, U2AF1L4, ASB1, CCDC15, MOK, ZMYM2, REC114, BAK1, ENSG00000283108, RNA5SP222, NIPSNAP1, ULK1, TRIM7, PCDHGC5, ANKDD1A, AC012588.1, ZBTB11, GPR35, AC018695.2, HDAC11, PDE2A-AS1, TUBGCP3, TMUB2, POLG2, HMGB1,
TMEM250, LINC01785, LINC01234, KIF5C, ATG4D, LOC124900554, ARPC5L, ARHGAP32, SAMD9, GANC, AL049775.3, PXDC1, SNORD118, ZNF410, ENSG00000253172, SCAF1, FAHD2A, ARMC5, DDX39B-AS1, ENSG00000250684, SEMA5B, PNPO, ENSG00000249540, ENSG00000214265, KIF16B,
AL157888.1, TMEM138, MIR4519, AL137798.1, TLK2, TMEM267, CENPM, FCMR, SPATA2L, CCDC174, DHRS4, BMP4, PARP1, AK4, GPS2, PGBD5, KRTAP10-7, ENSG00000200084, TOMM34, PRM1, ENSG00000276678, ENSG00000241493, MIR4669, ENSG00000253549, KRT13,
LOC107984643, GTSE1-DT, AC011445.1, PIK3CA, KLHDC2, MAP2K4P1, TTC28, MT-TY, ENSG00000205488, OMA1, AKAP8, AC254629.1, DPM2, CADM4, ENSG00000267852, STOML2, ENSG00000258101, CD200, RPS4Y1P1, ENSG00000241907, ZFP92, ENSG00000234773, SNORD116-12, SIGLECL1, PRRT2,
ENSG00000263620, NPRL2, GOLGA8A, TSEN34, RN7SL160P, ENSG00000229539, TAF1D, PHOSPHO2, ENSG00000217372, ARHGAP17, PICSAR, AL160408.4, LOC124903629, ENSG00000251604, HIVEP2, RNU6-117P, KLK9, AP5B1, AL139412.1, RAC3, SPATS2L, VPS39, GMIP, ABCA2, RBPJ,
CERK, MYLK, AC098484.2, STAT4-AS1, ENSG00000242552, ENSG00000282527, GOLGA1, IGHVIII-47-1, MAGI3, ZNF7, AHNAK2, DAD1, RPL17P2, ENSG00000273046, ENSG00000248846, ENSG00000277072, AC090360.1, NXPH3, MAFK, PPP1R12A, ZNF212, MTCO1P39, ZNF528, DEPDC7, NSMAF,
PRKAR1A, MAPKAPK5-AS1, ENSG00000225264, LRRC61, APEH, MRM3, CRABP2, NEUROG2-AS1, BOLA3, VWA2, LOC124901051, ENSG00000259799, XKR9, ENSG00000233255, INKA2-AS1, ENSG00000264138, ARHGEF39, TRAPPC4, AC108751.4, COL8A1, C5orf24, ENSG00000111850, SNORA14B, RNU6-1309P, ZNF277,
MIR6715A, TELO2, RASSF1, LCN15, AMACR, ZRSR2, SPMAP2, SLC39A10, CEBPA-DT, ICAM4, SEPTIN8, SREK1IP1, C17orf75, TWF2-DT, LOC124905170, MRPL40, ENSG00000283583, LRIF1, PCTP, ENSG00000227468, ANKRD33B, ESS2, ENSG00000250461, AL731577.2, IGHVIII-13-1,
ENSG00000259712, TM4SF4, NRXN3, ENSG00000145391, TFIP11-DT, OR5BA1P, PGAP6, ENSG00000237525, ENSG00000272663, SLIRP, TMCO6, STXBP4, Metazoa_SRP, AP001453.1, ZBED5-AS1, ZFYVE9, ENSG00000275515, CFLAR, ENSG00000266904, PGM1, ZNF582-DT, PPARA, PPP1R21, SCAANT1, RASGRP4,
SNORA21, CEP85L, SPIN2B, LEAP2, RN7SL62P, ENSG00000228322, CPEB4, AC127002.2, ARRB2, AL356652.1, SV2B, SHCBP1, RDH16, LOC124904890, LINC02193, NUTM1, LOC105372738, ENSG00000178734, EDF1, MRPL44, ENSG00000268669, ENSG00000236445, SHBG, FAM222A, KIF18A,
ENSG00000270699, PRSS48, GTF2H4, ENSG00000273015, EIF3K, FANCL, ENSG00000224093, ENSG00000188365, PIGU, DEPP1, MAN1A1, ICA1, SPRR2D, ENSG00000267490, LINC02728, LINC02235, CTCF, OSGEPL1-AS1, MIR106B, HPRT1, ENSG00000270412, LINC01215, PRKX-AS1, MLYCD, P4HA2,
RDH13, MTLN, ZNF221, AADACL2, CFAP221, FGF14-AS2, FZD3, NDUFV1, CEACAM1, FIG4, OS9, STXBP5-AS1, TM2D2, PNPT1, GRB14, ZNF821, FAM156A, ENSG00000228801, EN2, AC013472.2, ENSG00000239944, ANKAR, ZNF763, FBRS, METTL5,
ENSG00000273596, BEST4, ENSG00000272921, DENND2D, TMCO1, TMEM30A-DT, FLRT3, ENSG00000228262, VEZT, HYLS1, KLRG2, GATA6-AS1, SEC11A, MXRA7, RETSAT, WDSUB1, ZNF423, ENSG00000266953, AAAS, MIR4449, WHR1, RN7SL813P, SMUG1-AS1, LGMN, SMCO4,
CPSF4, ENSG00000251583, CDH26, KCTD5, ABCB6, TAF1A-AS1, DENND1C, AC107241.1, ENSG00000278513, GFER, CNOT8, AKAP13, U2AF1, DDX6, CD9, MRPS17, KIF22, S100A3, C6orf132, PAFAH1B1, NSD3, TBC1D23, LSR, NR1D1, RAB3A,
ENSG00000245526, PGAM1, PHYKPL, ENSG00000214439, EVA1A, ZNF329, ENSG00000267268, AKAIN1, HES1, ENSG00000258082, H3P9, VIPR2, TNNI3, B4GALT5, EFS, VMAC, LOC105374042, DHRS7B, CITED4, RFX4, AL445248.1, FGD5-AS1, ENSG00000251495, SNRNP35, ZNF213,
HSD17B7P2, PPP6C, AC084125.1, ENSG00000227959, PHB2, MLH1, ENSG00000275540, BAHCC1, PSMB7, ENSG00000238048, ENSG00000275666, LINC02882, BLOC1S4, PDAP1, LRRC23, FERMT3, C10orf53, PELI3, ENSG00000235522, KANTR, ENSG00000277099, NUBP1, HFE, FLVCR1, WDR70P1,
LRCH1, RAB7B, LL0XNC01-250H12.3, RIN1, TRIM35, RPAIN, ITIH5, ENSG00000257271, METTL14, ZDHHC24, SMARCA4, ZNF358, RPL10P17, HGH1, FAM86B1, SAA4, MT-TG, KISS1R, MYO9A, TTF2, TRAP1, AC009831.1, MEGF8, TGM4, ENSG00000253669,
Y_RNA, ZNF223, SPOPL, RNU7-59P, RFC2, MIR378B, DIPK1A, PLAC9, ST20, UTF1, LOC124906378, GTPBP4, RELL2, CARHSP1, CERCAM, MMADHC-DT, CTSL, GTF2E2, MIDEAS-AS1, COMTD1, AC025031.3, ENSG00000256044, RN7SL391P, OPN3, HNRNPK,
HAP1, TRIDDENT, LTBP1, ENSG00000206120, FSTL5, SELENOK, LBX1, FARSB, PPP2R2A, POLR1C, CPEB1, AC007292.3, ZNF556, NDUFA1, RAG2, NAALADL1, OTX2-AS1, RNA5SP202, ZDHHC1P1, PTENP1, ENSG00000261832, UMAD1, CBR3-AS1, RNU7-77P, ENSG00000254879,
RNA5SP259, ESYT1, ENSG00000111671, AC005899.6, BBS4, PIK3CB, AC005921.2, ENSG00000243518, PTGER2, KRTAP9-3, RETREG3, AL390816.2, UBAC1, CHRNA1, AC015726.1, CHRDL2, ADPGK-AS1, ZMAT4, GART, ENSG00000228111, RAD54B, CDC16, KLK4, TPT1, RMDN2,
MLLT1, DNPH1, RALB, H3C1, ARHGAP23, DCAF6, MARK4, SCGB2A1, ANKRD65, ADCY7, THBS2, LPCAT1, IL32, DLGAP1, ENSG00000229666, EIF5A2, TNFRSF25, ENSG00000260430, PRMT9, RGS20, PITX1-AS1, PPP5C, ZNF346, PLXNA2, ASB9,
GFPT2, AL121944.1, ENSG00000188223, PTCH2, FAHD1, C3, TOB1, ZNF382, ENSG00000263963, RPS6KB2, ENSG00000274322, RPL27, DYNC1LI1, CMBL, ZNF432, ENSG00000279161, TMEM221, IL1RN, STT3A, ENSG00000213262, ENSG00000257379, HMBOX1, PSTPIP2, DGLUCY, LSS,
AC092435.1, LOC100128770, CYB5D2, MORN2, LRP10, ZBTB35, PIR, ENSG00000236246, WDR31, EPN3, TMEM187, ZNF180, MARVELD2, C5orf46, SLC29A1, CLDND1-AS1, MOB4, CFAP45, ENSG00000269961, RAB20, PIGN, SPRYD4, NRXN2, PSME3, LLGL1,
MRFAP1, SMNDC1, FHL1P1, TNS1, PTRHD1, SLC45A4-AS1, ZFP82, SCGB1D2, EXOC1, SRP72P2, KCNS1, SCYL2, LOC124902964, SCG3, ITGB1, STXBP5L, MIEN1, CCDC62, BATF3, GLTC1, ENSG00000226355, HMGCL, MIR1322, ENSG00000281501, NOD2,
AC134043.2, LINC01970, PLCL1, HTR1B, HSF2BP, RELN, ZNF777, ENSG00000283234, C15orf61, ITPR2, AVPR1B, LINC01287, ZDHHC14, A2M, ENSG00000248693, OTUD6B, ENSG00000156273, PTPN12, NACC1, JMJD4, PSME2, RNVU1-2A, GPR17, GSTO2, ENSG00000280107,
THAP4, SYT10, GOLPH3L, TCP10L, GIMAP1, FMC1, RAP1B, LOC107986277, DENND6B, AP001107.5, SNX30, TMEM140, FASTKD1, PEAK1, ZNF580, RNA5SP143, GDPD5, LRRC71, MTHFR, RNU5A-7P, AKAP3, LOC124904631, FAM168A, EIF2AK1, ZFR,
AC105415.1, LINC01600, ABHD17A, XK, AURKA, SNX24, ENSG00000277830, CLASRP, USP44, ZNF776, SH3BP5, TMSB15A, ZNF334, BLVRBP1, LINC02408, STYK1, ITM2A, BCCIP, LINC02761, HIF1AN, RRAGA, DIS3L, ATRX, IFT27, PPP1R37,
MEFV, RAP1A, LOC101929494, C1orf53, USP30, CD53, AC242988.1, PSMG3-AS1, NPHP1, FAM227B, AICDA, MIR5008, CRIPTO, POLR3G, GPC1-AS1, NENF, GAS6-DT, TNFAIP2, AC103808.3, GPR55, UBE2D1, CFAP299, AC006238.1, SCRT2, RSPH14,
CLNK, SH2D4A, TMEM40, HMGB1P43, SAMSN1, EFNB2, MICU2, ENSG00000249740, ENSG00000269303, CLDN10, ENSG00000266202, MLLT10, GTF2IP12, ZBTB14, ANKRD34B, TMEM87A, TRAF2, SLC16A13, POLG, MDH1B, CYTH2, MRPL17, ENSG00000250256, SLC35C1, CHST15,
GNG4, AC027575.2, AHCY, TMPRSS6, ENSG00000277108, ENSG00000224322, CA11, CD2AP, ZFPM1-AS1, LILRA2, SUMF2, ENSG00000250519, TMSB15B, PDHB, ENSG00000228839, RASD1, ENSG00000249489, IGSF9B, ENSG00000275294, ENSG00000248122, TSC22D1-AS1, GARIN1B, EMC1, ITCH, TMEM121B,
RPS20P23, GFM2, CCDC149, TRAJ32, LETMD1, NUP160, ASIC3, LOC100506235, IQSEC1, ENSG00000239719, ARHGAP26, FPGT, ADGRB3, NALF1, ICAM1, WIPF3, SEC22B, SFMBT2, PDZD11, ENSG00000218772, ZCCHC17, PCCA, LOC124902076, PSMB2, MTHFD2L,
CDH1, CCNY, MNDA, AC010722.1, ENSG00000234784, ENSG00000249649, SHPRH, ZNF568, NCAPD2, ENSG00000232855, NPIPB2, SVIP, MTFR1L, ENSG00000187534, PIWIL4, AC110285.2, ENSG00000277444, AC103808.5, RNVU1-28, USP27X, CELF4, RNA5SP152, ARID1A, CAND1, POLR2C,
NEURL2, COL21A1, ANXA11, NPC1L1, APC2, MIR302D, H2BC27P, ENSG00000268790, GDAP2, ZKSCAN2-DT, EIF2B2, SHOC1, ZNF786, ENSG00000282413, ENSG00000265316, DENND5B-AS1, AC245452.5, GP1BB, CHPT1, ENSG00000276690, DNAH3, STEAP4, ADAMTS5, LOC101927141, ENSG00000164053,
THAP2, ENSG00000249786, AC022201.2, AL592295.4, CCNQ, SRSF9, RASSF10, GIPR, SNRNP25, H4C5, ARHGAP12, AC025752.1, NIF3L1, IRX2, ENSG00000267002, CYP4F11, LHFPL4, ASCC1, RN7SKP91, PRKCZ, SLC25A17, CCDC110, FLT1P1, CSTB, NHERF2,
AC074327.1, RMND5A, ENSG00000257341, RHOH, PARAIL, PIK3R2, FXYD1, RNA5SP403, PCF11, ARPC4-TTLL3, DCAF13, GHRHR, THTPA, SLC25A26, DDX3Y, AP003486.1, RNU1-67P, S100PBP, ENSG00000271581, CASP7, RNF146, TLK1, POU5F1, NAA60, TNFSF9,
OR7E14P, SPIN4, ZNF430, ZNF566-AS1, NEK4, COL15A1, ABCB9, ADGRG5, AL445307.1, ENSG00000228144, AC005224.1, ATOH8, POP1, FITM2, ARLNC1, RAET1E, RNF187, ENSG00000244167, ENSG00000228218, SART3, ALKBH2, LOC100418888, BMS1P4, RTL8C, L2HGDH,
ENSG00000267147, EMD, AL031722.1, LOC317727, SNORD45B, SMC5, MACF1, MIR550B1, HPS1, KRABD3, DNAJA1, CCL23, CYP2T1P, H1-9P, ENSG00000242136, P3R3URF, ENY2, USP34-DT, AJ239328.1, OR7A1P, MIR4487, NSG1, ATG14, ENSG00000226822, FLYWCH1-AS1,
ENSG00000214433, RAD51, AC108142.1, ENSG00000278938, EXOSC3, ENSG00000139323, SYNE3, SMAD6, LOC101928196, TOX2, OR51A4, VDAC1, C9orf152, ENSG00000258284, KBTBD4, RN7SL659P, LOC105377198, NPC2, ENSG00000251135, HLA-DMA, ENSG00000235151, OR1X1P, NBPF14, ANKRD19P, ENSG00000230061,
SMYD2, AL606468.1, DDX46, HOXA-AS3, TMEM123-DT, MRI1, ZBTB46, ENSG00000248503, EFCAB14, C16orf95-DT, SCARF2, ERLEC1, JRK, RPS6KA4, SLC35D4, TMEM70, MIR1256, LINC02352, AC020891.3, LHPP, MIR129-2, ENSG00000258503, GOLGA7, ZNF202, TIAM1,
RN7SL446P, ENSG00000267506, NNMT, PRLR, ZNF546, HSF2, ENSG00000259630, IGLV4-69, SPTBN5, IMP3P2, LINC00908, AC121338.2, RNU6-406P, KHNYN, IFT172, SPOCK2, FOLR3, ENSG00000198454, ZNF296, POLG-DT, NAP1L5P1, HNRNPLP1, GPANK1, RN7SL306P, SOCS5,
LINC00540, DNAJC6, GPC3, TMEM63B, RAB6D, MCM8-AS1, SLC36A1, TDRD7, MAPKAPK2, ENSG00000279852, SLC25A21, FBXL4, RNPC3-DT, C11orf98, ENSG00000276805, COQ5, ADSS1, GSTM3, NPM2, SCN7A, ZNF699, IPO13, ETFA, EBF1, PDYN-AS1,
MAD1L1, HEMK1, DPEP3, KCNQ4, ENSG00000274430, ZNF691-DT, AL691432.2, OAS1, BCO2, DHX36, QNG1, OTUB1, CSGALNACT2-DT, ENSG00000271377, MBD3L1, AC079793.1, HCN1, FLJ13224, MIR4665, AC091045.1, TPD52L1, LOC101927018, TOR1AIP1, CNKSR3, ENSG00000244541,
CCDC175, RDH11, COLGALT1, YTHDF2, CACNA1G-AS1, AP3M1, CCDC6, OGDH, SH2D6, KRT14, PRKX, PNRC1-DT, RNU6-608P, NDUFA9, ZC3HAV1, WASHC2FP, VHRT, FCAMR, FRMPD2, MROH3P, ENSG00000281772, OBSCN, SLC71A3P, XRRA1, AL121759.2,
MIR25, CERS4, ENSG00000275110, LRRN1, DNAAF4, SPRTN, SHTN1, LOC100289479, RPL15P11, LOC105372068, MBD2, PTPRN, MMADHC, ARHGAP25, IL12RB1, Z97653.1, SRCAP, LINC00879, FNDC3A, RNU6-781P, LETM1, ENSG00000236216, AC005523.1, PASK, COPB2-DT,
PIK3R1, TMC7, LRRC26, ENSG00000218902, SARS1, LINC01635, EFNB3, AP006621.1, AOX1, AP001160.3, MMP2, TRIM16, ACSL3, DPH6, AL157904.1, AC005753.1, RN7SL569P, CDCA3, AQP10, IL10RB, UTS2B, AL157813.1, AC079313.2, ABCG4, GLIPR1,
EIF4BP2, HMCN2, MIR548AC, FKBP7, ABCF2, ACOT13, RNA5SP515, SENP6, ENSG00000250115, GALNT16, ENSG00000280211, UGDH-AS1, SNORD1B, TADA1, SPAG16, FAAH2, INPP5D, ISX, ENSG00000232873, RCSD1, SUB1, RNA5SP481, PATZ1, ENSG00000273084, AL499627.1,
MDS2, GOLT1A, SNPH, ARPC3, STX18-AS1, AL133240.1, GPR27, RRN3P1, SMARCD1, AC008581.1, HCG15, GEMIN6, CABLES2, LOC124901990, LINC03036, HTR7P1, COL1A2, CCT5, AMIGO1, SNAI2, FKBP15, PGM2L1, EIF2AK3-DT, SUPT5H, FKBP8,
MED29, ATXN2-AS, SGCE, FOXQ1, FOXC2, OSTC, HLX-AS1, ACAN, TRIB1, ENSG00000246889, NDUFV2, SORBS2, ENSG00000164616, ENSG00000238755, AC107294.1, ESRP1, WARS2-AS1, SNORD84, AC134772.1, FREY1, FHDC1, CASP6, AC007879.1, KIFC3, RHOA,
PAEPP1, RPL29, GLCCI1, CHEK2, ENSG00000249898, SRSF11, AL513211.1, HTATIP2, NUP50-DT, BMF, CIB1, ZNF603P, KCNMB3, SCP2D1, ENSG00000275559, SF3B3, XRCC3, ENSG00000228283, HSPD1, ENSG00000260924, TAX1BP3, HES4, EIF4ENIF1, RIIAD1, ASRGL1,
PURG, VTRNA1-2, LINC03065, FARSA, CTNNA2, ZNF559, ENSG00000273066, GNAT2, NDUFS1, ENSG00000257384, GPR161, CEP290, DPPA5, SLC25A40, HPCAL1, LINC01518, RPL24P6, ENSG00000234426, ANXA2, RNU7-27P, MAGEA1, ENSG00000260031, SOD2, PTN, PRDX5,
ENSG00000263020, LOC101927468, ARHGAP19, TMED4, URI1, AC243830.3, METTL1, RNF14P3, ENSG00000229388, AF064858.3, GNAS, RSU1, SLC6A9, C1QTNF9, TTYH1, ZNF384, AC021016.3, NDUFB6, ENSG00000186854, AC114271.1, ENSG00000225938, ARHGEF10, SCHIP1, NUP37, EBAG9,
CCDC9, ENSG00000226410, FRG1FP, ENSG00000227832, AL391834.1, RNU6-1237P, DDX21, CLEC2B, DUS2, FAM21EP, NCAPG, LINC02791, FBXL13, TNK2, ZDHHC20P1, CPA1, CTDP1-DT, RTEL1, ENSG00000259068, CPLANE2, LOC124900217, CYP2R1, ZHX1, AC116021.1, CISD2,
ENSG00000242660, FFAR4, ENSG00000214189, MRPL33, CSAG1, AC010336.2, KBTBD11-OT1, SRM, LEMD3, HACD4, PLAG1, AC009163.7, ENSG00000235079, AURKB, CLCA1, ZIC3, RNU7-175P, FUT4, DENND11, TNNC2, RNU6-925P, ENSG00000234775, NIP7, AC007952.4, RAD1,
BRD4, AP1S1, TUBB3, SCIMP, P4HA3, CCAR2, ENSG00000253415, ENSG00000278400, ENSG00000249307, MCM10, SIGLEC17P, RNA5SP191, ENSG00000267408, UFSP2, SFT2D2, AC068418.1, DNAJC1, HOXB6, PI4K2A, ZNF19, GNL1, ADAMTSL1, TMEM184C, ENSG00000278077, DMXL2,
PIK3CD, ATG16L2, ENSG00000214559, ENSG00000226853, RNU6-9, PACSIN3, PCBP4, PCSK6, AC091180.5, ENSG00000270435, ENSG00000227634, NOB1, ENTREP1, TRNP1, ENSG00000257342, AQP3, AL353803.4, ACTR3, FBLN7, IFI27L2, ENSG00000236118, BX284668.6, ENSG00000267022, ENSG00000264714, AP000350.5,
ASPH, ZNF18, ENSG00000231584, MBL3P, HSPB8, RNU6-430P, ENSG00000256128, LOC100287290, DNAAF19, TEX10, PFKP, HDIP1, ENSG00000280129, ACAD11, LOC100287808, S100A4, RPS6KA3, MBD5, HRCT1, ERCC4, IGLL1, EEA1, B3GALNT1, SV2A, PLEKHA8,
CAST, NCOA3, TBL1X, SYTL3, AC100793.2, AC009309.1, REEP2, ENSG00000261242, HAND2-AS1, RNU6-272P, CENPE, HSH2D, UGGT1, DLC1, RASL11A, ADARB2, COL6A2, MKRN3, TJAP1, H4C3, STX6, ENSG00000267858, USP21, WDR36, ENSG00000239607,
PECAM1, ENSG00000257135, KRT19, ENSG00000273270, CMC2, PPP4R3B-DT, OAS2, GALNT12, PTGR3, RAB28, DRG1, RPS19, MIXL1, LRP4, TRIM22, DLGAP1-AS6, ENSG00000234311, AC061975.4, EIF3H, RNY3P11, LOC105369885, FREM2, ATP5PF, CYB5B, ENSG00000259347,
SLAMF1, ENSG00000272801, FBXL19-AS1, C1QTNF1-AS1, MIR3621, MROH1, AL033379.1, AP003419.2, ZNF626, KCNH5, ORC3, CSHL1, RNA5SP225, MTFMT, TMEM209, ENSG00000214289, SLC5A4-AS1, VINAC1P, HECW2-AS1, PPP1R10, SMIM20, ENSG00000228835, AP000692.2, DLEU2, MUC13,
PLXDC2, CRYM, ENSG00000234477, SEMA3E, ENSG00000239218, AC027018.1, PRRT4, HCFC2, ZNF764, ENSG00000266950, CCDC39-AS1, GPR107, HIBCH, TAMM41, ZNF547, TMPRSS4, CT55, ENSG00000230104, ANKLE1, ENSG00000237212, NBN, GNAI2, PPARGC1B, RRP12, ENSG00000234629,
LRAT, ENSG00000248275, ZNF682, CLTC, NUP188, INCA1, ENSG00000213440, SCML2, PRKY, LIAT1, ENSG00000235787, SLC5A3, PPT2, ENSG00000270504, MGA, DLD, POLN, ENSG00000253841, PCAT19, TRIM41, PRR19, GNB1, RN7SL127P, POLR3B, CLTCL1,
PRDM8, UCHL3, CXADR, RHOC, ANKDD1B, AC019131.2, NEK7, EBLN3P, SF3A3, RXRB, ALG12, ENSG00000271526, UBA52, ITPR3, EBNA1BP2, SNAPIN, ZNG1B, ENSG00000281808, PPT2-EGFL8, HTR2C, MIR5188, SNX20, ENSG00000276496, SST, GRHPR,
COL16A1, FUNDC1, LIN37, IL9RP2, ENSG00000235748, MUC12-AS1, ARHGEF6, CCDC40, UPF3B, XPR1, AC011816.2, ARAP2, COX10, RASSF3, ARIH2, CNN2, GNB5, AFG2A, CDR2-DT, AP1B1P1, AL158832.1, PRKCH-AS2, LOC124904048, ST8SIA4, PLXNA4,
OTUD1, LYPD1, ENSG00000226330, ZC3H8, FANCA, AMMECR1L, MIR9500, ENSG00000272789, HPS3, UQCC6, RPN2, OCEL1, PPWD1, LINC02987, SND1, LINC02846, MYOCOS, DCDC1, MADCAM1, ZAR1L, SNORD51, HLA-DMB, NUB1, ENSG00000223791, RORA,
TPX2, ENSG00000259943, DPEP1, RDM1P5, GPC6, AC010266.2, ENSG00000240875, CSTPP1, MIR548XHG, FASN, SH2D7, NAT10, MSLN, IGLV3-15, ENSG00000279346, MT1P3, PPP2R3C, TSG101, RMDN3, DDX19A, MOGAT2, PSMD7-DT, LPAR1, ENSG00000279962, BCL11A,
CEPT1, CCNE2, MAP3K2, ENSG00000259755, PIERCE2, NOL11, TOP3A, ENSG00000281071, ENSG00000272967, WNK1, PIF1, MIR3684, ENSG00000258186, ENSG00000271784, LINC01285, BNIP2, HYMAI, SLC25A48, C8B, NSUN3, TEX261, SPTBN1, LINC00667, SNORD32A, SLC14A2,
ENSG00000254406, PAG1, ENSG00000245385, H2BC1, UTP18, SLC9B1, UBAC2, JARID2, FIRRM, AMN1-AS1, LOC101928894, CCS, ACBD7, IFT56, RO60, BACH2, CDC73, LAMB3, ADGRL1, DAAM1, PRKAR2A, MIR3155B, SPRYD7, CLSTN3, ACBD5,
ARHGAP31-AS1, P4HA1, PHLDB3, LOH12CR2, LZTS2, ARPC5, SDC3, OLA1, KRT16, ARB2A, BMS1, AC121761.2, CPED1, IL1R1, LOC100130612, AC108488.1, USP4, KLHL14, ENSG00000235497, MINPP1, SUMO2P19, KLHDC8B, CCL27, HROB, DHCR24
